Set: PMC6667477-41467 2019 11105 MOESM2 ESM.xlsx-dsDNA validation-HDR Fold Change Relative To Control GATA3
Species: Homo sapiens
Database: Enrichr library Rummagene transcription factors
Study: PMC6667477
Set type: gene sets mined from supplementary tables of open-access papers
Resource: https://rummagene.com/

Genes (9):
- BRD4 (bromodomain containing 4)
- CLOCK (clock circadian regulator)
- FANCE (FA complementation group E)
- HUS1 (HUS1 checkpoint clamp component)
- ING1 (inhibitor of growth family member 1)
- KAT5 (lysine acetyltransferase 5)
- PRIMPOL (primase and DNA directed polymerase)
- RAD18 (RAD18 E3 ubiquitin protein ligase)
- RBBP8 (RB binding protein 8, endonuclease)
